# associative learning

Organism: Sus scrofa
Source: Gene Ontology annotations
Aspect: biological process
Evidence codes: IBA biological aspect of ancestor; IEA electronic annotation

Learning by associating a stimulus (the cause) with a particular outcome (the effect).

Genes annotated directly (1):
- SHANK1 (SH3 and multiple ankyrin repeat domains 1): involved in, IBA; IEA

Genes annotated directly: involved in, IEA (5):
- RAPGEF3 (Rap guanine nucleotide exchange factor 3)
- BRSK1 (BR serine/threonine kinase 1)
- CLSTN2 (calsyntenin 2)
- MAP1A (microtubule associated protein 1A)
- MECP2 (methyl-CpG binding protein 2)

Further genes annotated to more specific terms (10):
- CHRNB2 (cholinergic receptor nicotinic beta 2 subunit)
- PLN (phospholamban)
- SLC1A1 (solute carrier family 1 member 1)
- NETO1 (neuropilin and tolloid like 1)
- A0A8W4FHF6
- CHRD (chordin)
- APP (amyloid beta precursor protein)
- TAFA2 (TAFA chemokine like family member 2)
- FOXB1 (forkhead box B1)
- DEAF1 (DEAF1 transcription factor)

Identifier: GO:0008306
Synonyms: classical conditioning; conditional learning; conditional response; Pavlovian conditioning
Parent terms: is a learning
Child terms with annotated genes: olfactory learning (1); visual learning (8); conditioned place preference (1)
